NT5E
Homo sapiens, miEAA, miRTarBase mature

microRNAs (6):
- hsa-miR-1-3p
- hsa-miR-124-3p
- hsa-miR-155-5p
- hsa-miR-30a-5p
- hsa-miR-34a-5p
- hsa-miR-422a
